Organism: Arabidopsis thaliana
Source: Gene Ontology annotations
Aspect: biological process
Evidence codes: IBA biological aspect of ancestor; IEA electronic annotation

Genes annotated directly (3):
- ATHXK4 (Hexokinase): involved in, IEA
- HKL1 (hexokinase-like 1): involved in, IEA
- HKL3 (hexokinase-like 3): involved in, IEA

Genes annotated directly: involved in, IEA; IBA (4):
AT1G47845 HXK1 HXK2 HXK3

Further genes annotated to more specific terms (20):
AT4G00250 RPT5B SBE2.2 SBE2.1 AT4G26410 GNC bZIP1 AT1G27570 AT5G25560 AT4G00238 NAC060 bHLH34 VIK bHLH104 VAB1 ABF2 BZIP9 AT3G19940 BZO2H3 AT1G27595

GO term: intracellular glucose homeostasis
A homeostatic process involved in the maintenance of a steady state level of glucose within a cell.
Identifier: GO:0001678
Synonyms: cell glucose homeostasis; cellular glucose homeostasis
Parent terms: is a glucose homeostasis; is a intracellular chemical homeostasis
Child terms with annotated genes: cellular response to glucose stimulus (21)
